neurofibroma
Homo sapiens, Harmonizome dataset GeneRIF Biological Term Annotations

A moderately firm, benign, encapsulated tumor resulting from proliferation of SCHWANN CELLS and FIBROBLASTS that includes portions of nerve fibers. The tumors usually develop along peripheral or cranial nerves and are a central feature of NEUROFIBROMATOSIS 1, where they may occur intracranially or involve spinal roots. Pathologic features include fusiform enlargement of the involved nerve. Microscopic examination reveals a disorganized and loose cellular pattern with elongated nuclei intermixed with fibrous strands. (From Adams et al., Principles of Neurology, 6th ed, p1016). An intraneural or extraneural neoplasm arising from nerve tissues and neural sheaths. It is composed of perineurial-like fibroblasts and Schwann cells. It usually presents as a localized cutaneous lesion and less often as a circumscribed peripheral nerve mass. Patients with neurofibromatosis type 1 present with multiple masses. Neurofibromas which arise from major nerves and plexiform neurofibromas are precursor lesions to malignant peripheral nerve sheath tumors.|A moderately firm, benign, encapsulated tumor resulting from proliferation of SCHWANN CELLS and FIBROBLASTS that includes portions of nerve fibers. The tumors usually develop along peripheral or cranial nerves and are a central feature of NEUROFIBROMATOSIS 1, where they may occur intracranially or involve spinal roots. Pathologic features include fusiform enlargement of the involved nerve. Microscopic examination reveals a disorganized and loose cellular pattern with elongated nuclei intermixed with fibrous strands (MeSH). (Experimental Factor Ontology, EFO_0000622)

Set type: biological term
Association: gene-biological term associations from literature-supported statements describing functions of genes
Measurement: association by literature curation

Genes (12):
- BUB1B (BUB1 mitotic checkpoint serine/threonine kinase B)
- CCN5 (cellular communication network factor 5)
- CD34 (CD34 molecule)
- EGFR (epidermal growth factor receptor)
- NEK2 (NIMA related kinase 2)
- NF1 (neurofibromin 1)
- PBK (PDZ binding kinase)
- PDPN (podoplanin)
- PTEN (phosphatase and tensin homolog)
- SOX9 (SRY-box transcription factor 9)
- TP53 (tumor protein p53)
- UHMK1 (U2AF homology motif kinase 1)
